Organism: Sus scrofa
Source: Gene Ontology annotations
Aspect: molecular function
Evidence codes: IEA electronic annotation

Genes annotated directly (2):
- SLC17A6 (solute carrier family 17 member 6): enables, IEA
- SLC17A8 (solute carrier family 17 member 8): enables, IEA

GO term: L-glutamate uniporter activity
Catalysis of the active transport of a L-glutamate across a membrane by a mechanism involving conformational change, where energy for active transport is derived from membrane potential if the solute is charged.
Identifier: GO:0140788
Parent terms: is a L-glutamate transmembrane transporter activity; is a membrane potential driven uniporter activity
